Factor: NR2C1 (nuclear receptor subfamily 2 group C member 1)
Organism: Homo sapiens
Source: ChIP-Atlas target genes
Method: ChIP-seq peaks within 1 kb of the transcription start site, averaged over public experiments; at most 1,000 genes are listed

Genes ranked by mean peak score (1000):
CHMP4B, NUP107, RPS20, TNFAIP1, IFT20, PCBP2, SNRPF, CCDC146, TMEM101, HIKESHI, MRPS28, THAP1, MTRF1, EHMT1, SLF1, KIAA0825, MRPL20, GFM1, NOL7, MRPS10, ZNF529, TMED10, RPL34, MCRS1, MRPL53,
RPL37, PSMB7, PARL, NFXL1, NME7, BLZF1, KHDC4, DNAJC14, RPS3A, UTP23, TMCO1, METTL17, FBXL19, TSLIG2, TMEM33, MRPL33, SMIM20, PMPCB, MFAP3, FAM114A2, RPS26, HUS1, KRR1, TOGARAM1, KLHL28,
RPF1, CCZ1B, DHX8, SNRPE, CTR9, DDX42, CCDC47, NDUFB7, UQCC1, NAA20, PCNX3, MAP3K11, ZNF596, FBXW11, ZNF3, ZNF740, CSAD, TTC31, CCDC142, CLNS1A, PHF12, KDM4D, CWC15, MIGA1, NUDT5,
CDC123, SDHD, USP37, CNOT9, PPIH, PRPF6, DNAJC11, SDR39U1, SKIC2, NELFE, COG3, DUS1L, ZNF764, SF3B4, TRAPPC4, RPS25, PSMD9, HPD, SNIP1, PPP1R12B, RPS5, ASB8, SMARCD2, LRIF1, KAT8,
SLIRP, ALKBH1, LRRFIP2, LARP4, ZBTB6, GOLGB1, DPP9, ROMO1, NFS1, RPS14, ANAPC15, ZHX1-C8orf76, ZHX1, CCDC174, CNOT2, POLL, DPCD, CSNK1G1, TWNK, MRPL43, SERP1, EIF2A, C16orf86, FRS2, RPL27,
MRPL27, EME1, ATP11A, RPL29, SNRNP200, PNISR, RUVBL1, TIMMDC1, SPATA2, NCDN, KIAA0319L, WDR46, UBL5, PFDN6, SCAP, EBAG9, INO80B, TSR1, SGSM2, MANBAL, CCDC71, WDR7, ERI3, TMX2, MED19,
TRMT2A, RANBP1, IFT70A, RPL32, DPH2, C6orf89, BOD1L1, PARPBP, NUP37, TIPRL, KRIT1, ANKIB1, SART1, UBE2G2, PIK3CA, ZNF567, MORN2, DHX57, YME1L1, EXOC4, TTI1, RPRD1B, TAF2, KNOP1, FAM193B,
CGGBP1, C3orf38, ECSIT, SEC11A, TOMM70, LNP1, PSMC5, FTSJ3, NACA, TBC1D22A, EIF3M, RRS1, GLRX5, GPS2, RPL35, ARPC5L, SMYD5, MIEF1, RBKS, BABAM2, GPR137, YKT6, RNF121, LOC100133315, CD2BP2,
TPRKB, SRP54, CDKL3, ERLEC1, ASB3, FEM1A, FCF1, AREL1, SF3A2, PLEKHJ1, TMA7, CCDC51, MSANTD4, RBM8A, TBCD, COASY, CSTF3, SCAF1, PRPF40A, ARL6IP6, MAPKAP1, TMEM248, ARPP19, GABPA, ATP5PF,
TRIM23, TRAPPC13, SHLD3, MYL5, ATP5ME, EIF1AD, BANF1, SLC39A9, ERH, EYA3, RPS21, SCAMP4, ADAT3, INTS1, GPATCH8, TSTD2, NCBP1, SEC24C, ZFP91, LPXN, LOC390877, GTF2F1, WTAP, SOD2, TNRC6A,
LRRC47, DPH7, IQANK1, SACK1H, AURKAIP1, UFD1, SELENOI, CDC45, ADGRF3, DUS3L, ELOC, SF3B6, FAM228B, AFG2A, NUDT6, MED15, KIF20A, BRD8, ZNF446, GPANK1, CSNK2B, PSMA6, ZNHIT2, SCLY, LRPPRC,
KDM5A, CCDC77, SSBP1, SETDB1, PGGT1B, DAXX, CRTC2, C9orf85, ABHD17B, ZNF268, ZSWIM1, PEX12, EIF2B2, SNX29, TTLL1, VMP1, PTRH2, WDR83OS, WDR83, TAF1A, RPS6KC1, PHF5A, ACO2, DDOST, SZT2,
MED8, PHRF1, SRCAP, LOC730183, ZSCAN5A, BAZ1B, RNF220, EXOSC4, THADA, ALG14, RALA, DIS3L2, NEK2, BUB3, ELP6, NEK9, ACBD3, PSMD14, RAB11A, NDUFS1, EEF1B2, CUTC, COX15, GTF2A2, MALSU1,
TMEM127, CIAO1, TTC17, YIPF5, KCTD16, CHMP2A, PDSS1, PGAP3, ERBB2, ORC4, MBD5, USP16, ZDHHC7, DYNC2I2, TRIP12, FBXO36, TTC14, THYN1, ACAD8, METTL3, TTC9C, HNRNPUL2, SRFBP1, MRPS18A, SRP72,
ZGPAT, ARFRP1, NCAM2, MRPS16, RPL31, PAK4, BNIP2, INTS4, UCK1, SCNM1, LYSMD1, UROS, BCCIP, SUPT16H, TERF2IP, KARS1, DNAAF8, ANKS3, ZNF56P, RAB30, LAMTOR3, EXD2, SCRN3, CIRSR, HSP90B1,
SPPL2B, LSM7, ERCC4, SAMM50, CCDC91, SUPT7L, SLC4A1AP, DROSHA, C5orf22, TRMT1L, SWT1, NDUFS2, CRADD, RARS2, ORC3, BSDC1, ZNF513, CAND1, IMPACT, OCIAD1, CRNKL1, CFAP61, ZBTB43, PPIL2, SEPTIN1,
TMED7-TICAM2, TMED7, GCN1, LUC7L2, FMC1-LUC7L2, FMC1, SP2, ARHGAP45, TMEM9B, ZNF384, PCBP1, NDUFS6, ZNF225, MRPS22, SHFL, LAS1L, SAP18, MTPN, LUZP6, SRSF4, USP38, DNAJA2, NDUFC1, NAA15, PRIM1,
GPR107, CDK5RAP2, TAF6L, PDAP1, BUD31, ESRRA, CDK11A, NR2C1, TOMM40, FAM185A, SHC1, CKS1B, PDE4C, CCZ1, ACP4, ISY1-RAB43, ISY1, BRAP, ACAD10, STOML2, CHCHD1, STMP1, SHPRH, SNX11, TFB2M,
CNST, TMEM234, EIF3I, TOR1A, AGPS, TENT2, TMEM209, TMEM43, CHCHD4, PRICKLE4, FRS3, DDA1, ERGIC3, DPP8, MTHFR, VRK2, PIGC, NUCB1, ZC3H10, SLC25A6, YAE1, TMEM129, TACC3, ZBTB37, TIGD6,
HMGXB3, ZNF343, ZSWIM3, ACOT8, DCUN1D5, NCLN, OTUB1, TRIM44, INTS9, HMBOX1, G6PC3, RAD23A, ASXL1, TANK, NEDD8-MDP1, NEDD8, GMPR2, OSBPL11, MITD1, ZNF484, ZFR, UBE2J2, SAXO2, EFL1, PLD3,
C19orf47, MTX1, RCC1L, ZNF747, CLPX, PNPLA4, LIN37, HSPBP1, PTBP1, ARIH2, NUB1, RIC8B, HSPA5, CXXC1, ING4, TM2D3, WDPCP, MDH1, VIRMA, ZNF800, GANAB, SYNJ2BP-COX16, SYNJ2BP, SCFD1, CLUH,
TBCEL-TECTA, TBCEL, AK2, TIMM17A, VPS52, RPS18, CHKB, AP5Z1, C1orf174, POLR2F, C22orf23, GMNN, SKIDA1, GOLGA1, ZBTB26, RFNG, GPS1, RAB5C, DUT, REXO4, MAP2K5, UBR4, RAB11FIP2, SUCLG1, SYS1,
BOD1, MRPL4, MTG1, POLD1, ZBTB40, NDUFAF6, TRIP13, BRD9, TCP1, MRPL18, KMT5A, UTP4, DERPC, CHTF8, GPR108, HSPE1-MOB4, HSPE1, HSPD1, LEMD2, LRGUK, IGBP1, THBS3, RMDN2, FBXO30, ATP13A1,
SDHAF1, TMEM186, PMM2, PRR3, GNL1, SYNRG, ZC3H15, TBP, PSMB1, ARMH3, SETD4, BCAS3, IKBKG, G6PD, PPRC1, TTF1, SPCS1, GLT8D1, BIRC6, SUPT5H, KATNB1, OTUD6B, NSUN5, ZNF451, WDR37,
PHAX, ZC3H11A, PSMD2, THOC2, TOP3A, SMCR8, SLC25A38, FASTKD1, SMIM12, PRPF4, CDC26, THBS4, MTX3, DHX33, TRAPPC11, RWDD4, POLD3, TTLL12, SLX4IP, CATSPER4, NUP214, EIF2S1, ATP6V1D, SRSF2, MFSD11,
FAM156A, HPF1, PLGRKT, CCDC124, TRAPPC10, CALCOCO1, OSER1, ZNF320, COMMD3-BMI1, COMMD3, ZNF688, ZNF605, TOM1L2, DRC3, DMAP1, NACC2, NR2C2, NCBP2AS2, NCBP2, PSMB4, PTAR1, ATAD1, NDUFS7, SUDS3, OTULIN,
ZKSCAN5, PPM1B, GSDMD, DCAF4L2, TSLIG3B, RNGTT, METTL13, ATP5MC3, TPGS1, PSMD7, PAM16, GRPEL1, CALR3, C19orf44, AAR2, STK11, SLC30A7, EXTL2, PAPSS1, MANEA, ZDHHC4, UMAD1, PMS2, AIMP2, ZNF263,
RNF20, INVS, ERP44, OGFOD1, NUDT21, ELMOD2, MARS1, ARHGAP9, NMI, GOLGA4, MYBBP1A, KLHL20, UBE4A, OXA1L, SDHB, MRPS15, NPRL2, NME1-NME2, NME1, CYB561D2, MYG1, SNX19, SP140L, ORMDL3, DERL1,
AP3S2, PSMF1, RNPS1, MBD1, NHP2, SULT6B1, CEBPZOS, ZNF841, PCGF3, VPS50, HEPACAM2, ZBTB17, PABPN1, GSPT1, TMEM161B, YIF1B, ARL6IP1, PIN4, LCMT1, ZNF227, CLK3, TIMCC, SENP1, PFKM, MAGEA2B,
MAGEA2, SNRPA, ACTMAP, SETDB2, NTPCR, CAB39L, ZNF578, TCOF1, CLASRP, RIMOC1, PDE12, PRR14, SLC25A17, ALKBH7, BPNT2, THUMPD3, SURF2, SURF1, COX7A2, PSMA5, ATP7B, ALG11, GTF2H2C_2, GTF2H2C, SBNO2,
CYRIB, TRAPPC12, SCYL3, AP5S1, FAM13A, MVD, THG1L, AFG1L, ZNF524, FIZ1, TRMT10A, MTTP, ZNF586, GLG1, POLRMT, SGTA, PEF1, NDUFB3, HYCC2, ZNF787, CCNT2, ASCC2, ZNF677, CCRL2, VPS54,
PSMB5, FRG1, MTFR1L, RAMAC, PRPSAP1, PRKCSH, ODAD3, SH2B1, SYF2, IFFO1, VIPAS39, AHSA1, USP31, ZNF202, FAM161B, COQ6, CCNY, MAD2L1BP, GTPBP2, PIGL, MFSD8, ABHD18, INCENP, TSSK6, NDUFA13,
ATAT1, IMMT, SLMAP, PATZ1, PHLPP1, SLC30A9, UBE2T, SCRN2, ZNF219, RPL41, BCL7B, ATP5F1A, COQ7, PA2G4, TEPSIN, NDUFAF8, CASP8, KAT7, DRC7, COQ5, STX18, ZNF76, ACACA, PXMP4, ECPAS,
SEL1L, CLSPN, ZCCHC9, HEATR6, DMXL1, MTOR, FADS3, EMC4, SMG8, USE1, SCAND3, N4BP2L2, NR1H3, ACP2, MINPP1, MLST8, CSTF2T, EIPR1, U2SURP, SEMA3G, C1orf159, IPPK, NFKBIL1, ATP6V1G2, PREPL,
CAMKMT, OSBP, PGAM1, ARB2A, ZNF615, PAFAH2, ANKHD1-EIF4EBP3, ANKHD1, WRAP53, TP53, NDUFAB1, CAPZB, CDC25A, RPS19, ALG8, NAA50, ATP6V1A, IFT70B, PACRGL, CNOT8, PDCD7, ZNF302, ZNF408, ARHGAP1, RTEL1,
SZRD1, MOSMO, CAPN10, TYW2, MRPS23, MRPS30, UBR2, ZNF780B, ANAPC5, PAGR1, AP1AR, SOX6, C11orf58, ZNF785, ZMAT5, UQCR10, GTF2H2, SNX27, AHCYL1, CUL9, TM9SF4, CEP128, SF3A3, POMP, JMJD8,
MFN2, AP1B1, ZNF485, STRIP1, SEPTIN9, EIF1B, SEC61B, ALG2, KATNA1, CWC25, CS, NUP155, ITFG2, VPS26C, DUS4L-BCAP29, DUS4L, COG5, MEIG1, ZNF528, PRORP, PPP2R3C, RANGAP1, NOLC1, TECPR1, CYP4V2,
DDT, MAFG, NOP16, HIGD2A, SLC35A4, APBB3, ATF7IP, MAGEA12, CSAG1, CSTB, TOMM22, HMGN4, POP5, DICER1, CPEB4, ZNF396, COMMD10, RMND1, DCPH1, PUS1, RBM19, DEDD, DDX10, SRPRA, BROX,
AIDA, PCNA, CDS2, TRIM4, RER1, MORN1, DDTL, TMEM138, CYB561A3, FRA10AC1, DYNC1I1, GOLGA3, AK4, ZCCHC7, SLX9, TELO2, TIMM23, CDKN2D, SLC11A2, TMPPE, GLB1, PDE8A, SDF4, B3GALT6, SMIM26,
TBC1D17, AKT1S1, CSTF1, AURKA, NDUFA2, IK, IVNS1ABP, ARSA, DARS2, CENPL, BCL10, SIPA1, SAC3D1, TRAK2, STRADB, FARSA, ZNF337, DNAJC2, MUL1, PROSER3, METTL18, FIRRM, NR2F2, NAT1, DFFA
